RICTOR (Homo sapiens): relations recorded in curated interaction databases

RICTOR interacts with AARSD1 (IntAct/BioGRID) [PMID 28514442, 33961781]; ABCF1 (BioGRID) [PMID 35973513]; ABHD16A (BioGRID) [PMID 17461779]; ABLIM1 (BioGRID) [PMID 33061800]; ABTB2 (BioGRID) [PMID 33961781]; ACSL3 (BioGRID) [PMID 35973513]; AFDN (BioGRID) [PMID 35973513]; AGBL4 (BioGRID) [PMID 33961781]; AGR2 (BioGRID) [PMID 30575818]; AGTPBP1 (BioGRID) [PMID 35973513]; AHNAK (BioGRID) [PMID 35973513]; AHSA1 (BioGRID) [PMID 35271311]; AKAP17A (BioGRID) [PMID 35973513]; AKT1 (IntAct/BioGRID) [PMID 15718470, 16603397, 18566587, 19402821, 21177249, 21339740 and 7 more]; ANKHD1 (BioGRID) [PMID 35973513]; ANKRD17 (BioGRID) [PMID 35973513]; ANTXR1 (IntAct/BioGRID) [PMID 26186194, 28514442, 33961781]; ANXA5 (BioGRID) [PMID 35973513]; AP2A1 (BioGRID) [PMID 35973513]; AP2A2 (BioGRID) [PMID 35973513]; APBA3 (BioGRID) [PMID 33961781]; APC (BioGRID) [PMID 35973513]; ARF1 (BioGRID) [PMID 35973513]; ARF3 (BioGRID) [PMID 35973513]; ARF5 (BioGRID) [PMID 35973513].
RICTOR interacts with ARF6 (BioGRID) [PMID 34079125]; ARFGEF1 (BioGRID) [PMID 35973513]; ARFGEF2 (BioGRID) [PMID 35973513]; ARL4C (BioGRID) [PMID 35844135]; ARMC8 (BioGRID) [PMID 33961781]; ASB3 (IntAct/BioGRID) [PMID 28514442]; ASB4 (BioGRID) [PMID 33961781]; ASXL1 (BioGRID) [PMID 32683582]; ATAD2 (BioGRID) [PMID 35973513]; ATG16L1 (BioGRID) [PMID 37689310]; ATG2B (BioGRID) [PMID 35973513]; AVIL (IntAct/BioGRID) [PMID 28514442, 33961781]; B2M (IntAct) [PMID 28169297]; B4GALT2 (BioGRID) [PMID 33961781]; BAG2 (BioGRID) [PMID 33961781]; BCOR (BioGRID) [PMID 35973513]; BMS1 (BioGRID) [PMID 35973513]; BRCA1 (BioGRID) [PMID 22990118, 31771139]; BRD1 (BioGRID) [PMID 31753913]; BRD9 (BioGRID) [PMID 35973513]; C11orf52 (BioGRID) [PMID 34079125]; C6orf141 (IntAct/BioGRID) [PMID 28514442, 33961781]; C9orf163 (BioGRID) [PMID 33961781]; CA2 (BioGRID) [PMID 35973513]; CACYBP (BioGRID) [PMID 35973513].
RICTOR interacts with CAD (IntAct) [PMID 17461779]; CAV1 (BioGRID) [PMID 34079125]; CCDC86 (BioGRID) [PMID 35973513]; CCNF (BioGRID) [PMID 36114006]; CCNT1 (BioGRID) [PMID 35973513]; CCT2 (BioGRID) [PMID 35973513]; CCT8 (BioGRID) [PMID 35973513]; CD2AP (BioGRID) [PMID 35973513]; CDC16 (IntAct/BioGRID) [PMID 28514442, 33961781]; CDC42 (BioGRID) [PMID 31871319]; CDC5L (BioGRID) [PMID 35973513]; CDCA5 (BioGRID) [PMID 35973513]; CDYL (IntAct) [PMID 17461779]; CFAP184 (BioGRID) [PMID 33961781]; CFTR (IntAct) [PMID 26618866]; CHUK (BioGRID) [PMID 23872070]; CIAO1 (BioGRID) [PMID 37689310]; CIAO2A (BioGRID) [PMID 33961781]; CIB2 (BioGRID) [PMID 33961781]; CIP2A (BioGRID) [PMID 35973513]; CKAP5 (BioGRID) [PMID 35973513]; CLEC16A (BioGRID) [PMID 36538041]; CLTC (IntAct/BioGRID) [PMID 17461779]; CLUAP1 (BioGRID) [PMID 29615496]; COL18A1 (BioGRID) [PMID 35973513].
RICTOR interacts with COPB1 (BioGRID) [PMID 35973513]; CPS1 (BioGRID) [PMID 17461779]; CRK (BioGRID) [PMID 35973513]; CRYBA4 (IntAct/BioGRID) [PMID 28514442, 33961781]; CRYBB3 (BioGRID) [PMID 33961781]; CSNK2A1 (BioGRID) [PMID 35271311]; CSTF2T (BioGRID) [PMID 35973513]; CTDP1 (IntAct/BioGRID) [PMID 31240132]; CUL1 (BioGRID) [PMID 20832730]; CUL3 (BioGRID) [PMID 35563538]; CUL4A (BioGRID) [PMID 35973513]; CUL4B (BioGRID) [PMID 35973513]; CUX1 (BioGRID) [PMID 35973513]; CXADR (BioGRID) [PMID 34079125]; D2HGDH (BioGRID) [PMID 33961781]; DCAF7 (BioGRID) [PMID 35973513]; DCUN1D4 (BioGRID) [PMID 35973513]; DCUN1D5 (BioGRID) [PMID 35973513]; DDB1 (IntAct/BioGRID) [PMID 17461779, 23297343]; DDX27 (BioGRID) [PMID 35973513]; DDX39A (BioGRID) [PMID 32393512]; DDX46 (BioGRID) [PMID 35973513]; DEPTOR (IntAct/BioGRID) [PMID 19446321]; DHRS4 (BioGRID) [PMID 17461779]; DHRS7 (IntAct) [PMID 17461779].
RICTOR interacts with DHX15 (BioGRID) [PMID 35973513]; DHX29 (BioGRID) [PMID 35973513]; DHX36 (IntAct/BioGRID) [PMID 17461779]; DIRAS3 (BioGRID) [PMID 34079125]; DIS3 (BioGRID) [PMID 35973513]; DNAJC5 (BioGRID) [PMID 33957083]; DUSP16 (BioGRID) [PMID 33961781]; DVL1 (BioGRID) [PMID 35973513]; EEF1AKMT3 (BioGRID) [PMID 33961781]; EFNA5 (BioGRID) [PMID 33961781]; EGFR (BioGRID) [PMID 31959764]; EGLN3 (IntAct/BioGRID) [PMID 26972000]; EHMT2 (IntAct/BioGRID) [PMID 17461779]; EIF4EBP1 (BioGRID) [PMID 18606717]; EIF4G1 (BioGRID) [PMID 35973513]; EIF5 (BioGRID) [PMID 35973513]; ELAVL1 (BioGRID) [PMID 19322201, 29059166]; ELOB (BioGRID) [PMID 35973513]; EPB41 (BioGRID) [PMID 35973513]; EPB41L2 (BioGRID) [PMID 35973513]; EPB41L3 (BioGRID) [PMID 35973513]; ERBIN (BioGRID) [PMID 35973513]; ESR1 (IntAct/BioGRID) [PMID 31527615]; ESR2 (BioGRID) [PMID 29509190]; ETV7 (IntAct) [PMID 24036451].
RICTOR interacts with EZR (BioGRID) [PMID 35973513]; FAM167A (BioGRID) [PMID 33961781]; FANCD2 (BioGRID) [PMID 35973513]; FBXL9P (BioGRID) [PMID 33961781]; FBXO30 (BioGRID) [PMID 35973513]; FBXO9 (IntAct/DIP) [PMID 23263282]; FBXW5 (BioGRID) [PMID 33961781]; FBXW7 (BioGRID) [PMID 22285861, 25897075, 33658012]; FHL1 (BioGRID) [PMID 35973513]; FKBP3 (BioGRID) [PMID 35973513]; FKBP8 (BioGRID) [PMID 17991864]; FLNA (IntAct/BioGRID) [PMID 17461779, 35973513]; FLNB (BioGRID) [PMID 35973513]; FLNC (BioGRID) [PMID 35973513]; FLOT1 (BioGRID) [PMID 34079125]; GALNT12 (BioGRID) [PMID 33961781]; GATAD1 (BioGRID) [PMID 35973513]; GATAD2B (BioGRID) [PMID 35973513]; GBA1LP (BioGRID) [PMID 33961781]; GCFC2 (BioGRID) [PMID 35973513]; GCN1 (BioGRID) [PMID 35973513]; GGTLC1 (BioGRID) [PMID 33961781]; GIGYF2 (BioGRID) [PMID 35973513]; GIT1 (BioGRID) [PMID 35973513]; GJA1 (BioGRID) [PMID 34079125].
RICTOR interacts with GNB1 (BioGRID) [PMID 24462769]; GNB2 (BioGRID) [PMID 37689310]; GNG2 (BioGRID) [PMID 24462769]; GPATCH1 (BioGRID) [PMID 35973513]; GPN1 (BioGRID) [PMID 35973513]; GSK3A (BioGRID) [PMID 25897075]; GSK3B (BioGRID) [PMID 21343617, 25897075]; GTF2I (BioGRID) [PMID 35973513]; GTF3C1 (BioGRID) [PMID 35973513]; GUSBP5 (BioGRID) [PMID 33961781]; HAT1 (BioGRID) [PMID 35973513]; HAUS6 (BioGRID) [PMID 35973513]; HBS1L (BioGRID) [PMID 35973513]; HERC2P9 (BioGRID) [PMID 33961781]; HES6 (BioGRID) [PMID 33961781]; HIF1A (BioGRID) [PMID 27320910]; HMGXB4 (BioGRID) [PMID 35973513]; HNRNPUL1 (IntAct) [PMID 17461779]; HRAS (BioGRID) [PMID 30442766, 30639242]; HSP90AB2P (BioGRID) [PMID 35973513]; HSP90AB3P (BioGRID) [PMID 35973513]; HSPA1A (IntAct) [PMID 17461779]; HSPA1B (IntAct) [PMID 17461779]; HSPA4 (BioGRID) [PMID 17461779, 18505677]; HSPB8 (BioGRID) [PMID 33961781].
RICTOR interacts with IGF2R (BioGRID) [PMID 35973513]; IK (BioGRID) [PMID 35973513]; IKBKB (BioGRID) [PMID 23872070]; IL13RA2 (IntAct/BioGRID) [PMID 28514442, 33961781]; IL17RA (IntAct/BioGRID) [PMID 28514442]; ILK (IntAct/BioGRID) [PMID 18339839]; IMMP2L (IntAct/BioGRID) [PMID 31617661]; INF2 (BioGRID) [PMID 33961781]; IPO7 (BioGRID) [PMID 35973513]; IPO9 (BioGRID) [PMID 35973513]; KCNE3 (BioGRID) [PMID 33961781]; KCNJ2 (IntAct) [PMID 32541000]; KIF14 (BioGRID) [PMID 31586073]; KIF23 (BioGRID) [PMID 31586073]; KMT5A (BioGRID) [PMID 35973513]; KRAS (BioGRID) [PMID 30442766, 30639242, 34079125]; KRT10 (IntAct) [PMID 17461779]; LAMP1 (IntAct/BioGRID) [PMID 29568061, 34079125]; LAMTOR1 (BioGRID) [PMID 34079125]; LANCL2 (BioGRID) [PMID 25273559]; LBR (BioGRID) [PMID 35973513]; LCK (BioGRID) [PMID 34079125]; LNPK (BioGRID) [PMID 32433973]; LOXL4 (BioGRID) [PMID 33961781]; LRRC31 (BioGRID) [PMID 33005030].
RICTOR interacts with LYN (BioGRID) [PMID 34079125]; MAP1B (BioGRID) [PMID 35973513]; MAP2K2 (BioGRID) [PMID 33961781]; MAP4 (BioGRID) [PMID 35973513]; MAP7D2 (BioGRID) [PMID 35973513]; MAPK14 (IntAct/BioGRID) [PMID 26186194, 28514442, 33961781]; MAPK6 (BioGRID) [PMID 26972000]; MAPKAP1 (IntAct/BioGRID) [PMID 16962653, 17043309, 17461779, 18030348, 18505677, 18566586 and 15 more]; MARCKS (BioGRID) [PMID 30942445, 34079125]; MCAM (BioGRID) [PMID 31665642]; MCM4 (BioGRID) [PMID 35973513]; MCM5 (BioGRID) [PMID 33961781]; MGA (BioGRID) [PMID 35973513]; MIF4GD (BioGRID) [PMID 33961781]; MKNK2 (IntAct/BioGRID) [PMID 26496610]; MLST8 (IntAct/BioGRID) [PMID 17461779, 17565979, 18030348, 18505677, 19299511, 21376236 and 7 more]; MRPL55 (BioGRID) [PMID 35973513]; MSN (BioGRID) [PMID 35973513]; MTOR (BIND/IntAct/DIP/BioGRID) [PMID 15268862, 15467718, 15718470, 16183647, 16603397, 16919458 and 52 more]; MYC (BioGRID) [PMID 29467282]; MYH10 (BioGRID) [PMID 35973513]; MYH9 (BioGRID) [PMID 35973513]; NACA (BioGRID) [PMID 35973513]; NACA4P (BioGRID) [PMID 35973513]; NANS (BioGRID) [PMID 35973513].
RICTOR interacts with NAP1L1 (BioGRID) [PMID 35973513]; NAP1L4 (BioGRID) [PMID 35973513]; NASP (BioGRID) [PMID 35973513]; NBN (BioGRID) [PMID 23762398]; NCAPH2 (IntAct/BioGRID) [PMID 28514442, 33961781]; NCKAP1L (BioGRID) [PMID 32647003]; NCL (IntAct) [PMID 17461779]; NEDD8 (BioGRID) [PMID 35973513]; NKAPL (BioGRID) [PMID 35973513]; NOM1 (BioGRID) [PMID 35973513]; NPM1 (BioGRID) [PMID 35973513]; NRAS (BioGRID) [PMID 30442766, 30639242]; NSRP1 (BioGRID) [PMID 35973513]; NSUN5P1 (BioGRID) [PMID 33961781]; NTRK3 (IntAct/BioGRID) [PMID 35384245]; NUDC (BioGRID) [PMID 35973513]; NUP214 (BioGRID) [PMID 35973513]; NUP43 (BioGRID) [PMID 37689310]; NXF2 (IntAct/BioGRID) [PMID 28514442]; NXF2B (IntAct/BioGRID) [PMID 28514442]; OBI1 (BioGRID) [PMID 35973513]; OCLN (BioGRID) [PMID 34079125]; OGA (BioGRID) [PMID 35973513]; P4HA2 (IntAct/BioGRID) [PMID 28514442]; PAN3 (BioGRID) [PMID 35973513].
RICTOR interacts with PARD6A (BioGRID) [PMID 20978191]; PARP1 (BioGRID) [PMID 35973513]; PBRM1 (BioGRID) [PMID 35973513]; PCGF6 (BioGRID) [PMID 26186194]; PDIA3 (BioGRID) [PMID 21321085]; PDLIM1 (BioGRID) [PMID 35973513]; PHIP (BioGRID) [PMID 31753913]; PHKA2 (BioGRID) [PMID 35973513]; PIH1D1 (BioGRID) [PMID 35973513]; PINK1 (BioGRID) [PMID 21177249]; PKN2 (BioGRID) [PMID 35973513]; PLEKHA4 (BioGRID) [PMID 31091453]; PLEKHG7 (BioGRID) [PMID 33961781]; PLEKHM1 (IntAct/BioGRID) [PMID 33452816]; PLK1 (BioGRID) [PMID 25714006]; PNMA2 (BioGRID) [PMID 33961781]; POLR3A (BioGRID) [PMID 35973513]; PPARD (BioGRID) [PMID 33961781]; PPM1G (BioGRID) [PMID 35973513]; PPP4R1L (BioGRID) [PMID 33961781]; PRDX6 (BioGRID) [PMID 35973513]; PREX1 (IntAct/BioGRID) [PMID 17565979, 21339740]; PRKCA (IntAct/BioGRID) [PMID 18566587]; PRKCZ (IntAct) [PMID 20978191, 24375676]; PROZ (IntAct/BioGRID) [PMID 28514442, 33961781].
RICTOR interacts with PRP4K (BioGRID) [PMID 35973513]; PRR5 (IntAct/BioGRID) [PMID 17461779, 35973513]; PRR5L (IntAct/BioGRID) [PMID 17461779, 18030348, 18505677, 21964062, 35973513]; PTGES3L-AARSD1 (IntAct/BioGRID) [PMID 28514442, 33961781]; PTPRH (IntAct/BioGRID) [PMID 27880917]; PUDP (BioGRID) [PMID 33961781]; PUS7 (BioGRID) [PMID 35973513]; RAB1A (IntAct) [PMID 25446900]; RAB35 (BioGRID) [PMID 34079125]; RAC1 (BioGRID) [PMID 31871319]; RAC2 (BioGRID) [PMID 31871319]; RAC3 (BioGRID) [PMID 31871319]; RACK1 (IntAct) [PMID 21376236]; RANBP3 (BioGRID) [PMID 35973513]; RAPGEF5 (IntAct/BioGRID) [PMID 28514442, 33961781]; RARA (BioGRID) [PMID 35973513]; RBBP4 (BioGRID) [PMID 35973513]; RBBP7 (BioGRID) [PMID 35973513]; RBM17 (BioGRID) [PMID 35973513]; RBX1 (BioGRID) [PMID 20832730]; RDX (BioGRID) [PMID 35973513]; RGPD1 (BioGRID) [PMID 35973513]; RGPD2 (BioGRID) [PMID 35973513]; RGPD3 (BioGRID) [PMID 35973513]; RGPD4 (BioGRID) [PMID 35973513].
RICTOR interacts with RGPD5 (BioGRID) [PMID 35973513]; RGPD6 (BioGRID) [PMID 35973513]; RGPD8 (BioGRID) [PMID 35973513]; RHOA (BioGRID) [PMID 31871319]; RHOB (BioGRID) [PMID 31871319, 34079125]; RHOBTB1 (BioGRID) [PMID 31871319]; RHOC (BioGRID) [PMID 31871319]; RHOD (BioGRID) [PMID 31871319]; RHOF (BioGRID) [PMID 31871319]; RHOG (BioGRID) [PMID 31871319]; RHOH (BioGRID) [PMID 31871319]; RHOJ (BioGRID) [PMID 31871319]; RHOQ (BioGRID) [PMID 31871319]; RHOU (BioGRID) [PMID 31871319]; RHOV (BioGRID) [PMID 31871319]; RIPK4 (IntAct/BioGRID) [PMID 26972000]; RMC1 (IntAct/BioGRID) [PMID 33144569]; RND1 (BioGRID) [PMID 31871319]; RND2 (BioGRID) [PMID 31871319]; RND3 (BioGRID) [PMID 31871319]; RNF2 (BioGRID) [PMID 24457600]; RPA1 (BioGRID) [PMID 35973513]; RPL12 (BioGRID) [PMID 35973513]; RPL13 (IntAct/BioGRID) [PMID 17461779]; RPL17 (IntAct) [PMID 21376236].
RICTOR interacts with RPL23 (BioGRID) [PMID 21045808]; RPL23A (IntAct/BioGRID) [PMID 21045808]; RPL26 (IntAct/BioGRID) [PMID 21045808, 21376236]; RPL3L (BioGRID) [PMID 35973513]; RPL7 (IntAct) [PMID 21376236]; RPS10P5 (BioGRID) [PMID 35973513]; RPS16 (IntAct) [PMID 21376236]; RPS18 (IntAct) [PMID 17461779]; RPS25 (BioGRID) [PMID 35973513]; RPS3A (IntAct/BioGRID) [PMID 17461779]; RPS5 (BioGRID) [PMID 21045808]; RPS6 (IntAct/BioGRID) [PMID 21045808]; RPS6KA2 (BioGRID) [PMID 31678930]; RPS6KB1 (IntAct/BioGRID) [PMID 15809305, 25241761, 25273559]; RPTOR (IntAct/DIP/BioGRID) [PMID 19145465, 19446321, 21045808, 23263282, 33378666]; RRS1 (BioGRID) [PMID 35973513]; RUVBL2 (BioGRID) [PMID 28561026, 35973513]; S100B (BioGRID) [PMID 33961781]; SART3 (BioGRID) [PMID 35973513]; SCRIB (BioGRID) [PMID 35973513]; SDC3 (BioGRID) [PMID 27880917]; SDF4 (IntAct/BioGRID) [PMID 26186194, 28514442, 33961781]; SF3A1 (BioGRID) [PMID 35973513]; SF3B1 (BioGRID) [PMID 35973513]; SF3B2 (BioGRID) [PMID 35973513].
RICTOR interacts with SFN (IntAct/BioGRID) [PMID 15778465, 36931259]; SFSWAP (BioGRID) [PMID 35973513]; SGK1 (BioGRID) [PMID 20832730]; SH3GLB2 (BioGRID) [PMID 35973513]; SIRT1 (BioGRID) [PMID 22084251, 26453307]; SIRT2 (BioGRID) [PMID 35973513]; SIRT6 (BioGRID) [PMID 34244565]; SKP2 (IntAct/BioGRID) [PMID 28514442, 33961781]; SLITRK5 (BioGRID) [PMID 35973513]; SLK (BioGRID) [PMID 35973513]; SMAD4 (BioGRID) [PMID 31932471]; SMARCAD1 (BioGRID) [PMID 35973513]; SMU1 (BioGRID) [PMID 35973513]; SNAI1 (BioGRID) [PMID 35973513]; SNRNP200 (BioGRID) [PMID 35973513]; SNX27 (BioGRID) [PMID 34315543]; SOHLH1 (BioGRID) [PMID 33961781]; SOX18 (BioGRID) [PMID 35973513]; SP100 (BioGRID) [PMID 31753913]; SPIN1 (BioGRID) [PMID 35973513]; SRP54 (BioGRID) [PMID 35973513]; SRSF3 (BioGRID) [PMID 35973513]; ST13 (BioGRID) [PMID 35973513]; ST13P4 (BioGRID) [PMID 35973513]; ST13P5 (BioGRID) [PMID 35973513].
RICTOR interacts with STK24 (BioGRID) [PMID 35973513]; STK25 (BioGRID) [PMID 35973513]; STK26 (BioGRID) [PMID 35973513]; STK32C (BioGRID) [PMID 33961781]; STK38 (IntAct/BioGRID) [PMID 19875983]; STRN (BioGRID) [PMID 35973513]; STRN3 (BioGRID) [PMID 35973513]; STRN4 (BioGRID) [PMID 35973513]; STX4 (BioGRID) [PMID 34079125]; STX6 (BioGRID) [PMID 34079125]; STX7 (BioGRID) [PMID 34079125]; STXBP3 (BioGRID) [PMID 35973513]; STYK1 (IntAct/BioGRID) [PMID 35384245]; SUGP2 (BioGRID) [PMID 35973513]; SULT1C4 (BioGRID) [PMID 33961781]; TAF1 (BioGRID) [PMID 31753913]; TAGLN2 (BioGRID) [PMID 35973513]; TARDBP (BioGRID) [PMID 35973513]; TASOR (BioGRID) [PMID 35973513]; TBCB (BioGRID) [PMID 35973513]; TCERG1 (BioGRID) [PMID 35973513]; TCP1 (BioGRID) [PMID 35973513]; TELO2 (IntAct/DIP/BioGRID) [PMID 23263282, 24036451, 33416177]; TFDP3 (BioGRID) [PMID 33961781]; TFPT (BioGRID) [PMID 33961781].
RICTOR interacts with THRAP3 (BioGRID) [PMID 35973513]; TIA1 (IntAct/BioGRID) [PMID 17461779]; TIPRL (BioGRID) [PMID 35973513]; TJP1 (BioGRID) [PMID 35973513]; TKTL1 (IntAct/BioGRID) [PMID 28514442]; TLN1 (BioGRID) [PMID 35973513]; TMEM268 (BioGRID) [PMID 20338997]; TMOD3 (BioGRID) [PMID 35973513]; TMPO (BioGRID) [PMID 35973513]; TNFAIP3 (BioGRID) [PMID 36411371]; TRIM10 (BioGRID) [PMID 33961781]; TRIM25 (BioGRID) [PMID 29117863]; TRIM28 (BioGRID) [PMID 35973513]; TRIM52 (BioGRID) [PMID 33961781]; TRIM66 (BioGRID) [PMID 31753913]; TRIM67 (BioGRID) [PMID 36215168]; TRIR (BioGRID) [PMID 35973513]; TRMT1L (BioGRID) [PMID 35973513]; TRMT61A (BioGRID) [PMID 33961781]; TRMU (BioGRID) [PMID 33961781]; TRPS1 (BioGRID) [PMID 35973513]; TSHB (IntAct/BioGRID) [PMID 28514442, 33961781]; TSPYL1 (IntAct/BioGRID) [PMID 28514442]; TTI1 (IntAct/DIP) [PMID 23263282]; TUBA1A (IntAct/BioGRID) [PMID 17461779].
RICTOR interacts with TUBA1B (BioGRID) [PMID 17461779]; TUBB (IntAct/BioGRID) [PMID 17461779, 33961781]; TUBG1 (IntAct/BioGRID) [PMID 26496610]; TUBGCP5 (IntAct/BioGRID) [PMID 28514442, 33961781]; U2AF2 (BioGRID) [PMID 35973513]; UBA1 (BioGRID) [PMID 35973513]; UBAP2 (BioGRID) [PMID 35973513]; UBE2M (BioGRID) [PMID 35973513]; UBFD1 (BioGRID) [PMID 35973513]; UBR5 (BioGRID) [PMID 32867711]; UBXN6 (BioGRID) [PMID 33961781]; UIMC1 (BioGRID) [PMID 35973513]; UPF1 (BioGRID) [PMID 35973513]; UPP1 (BioGRID) [PMID 33961781]; USP9X (BioGRID) [PMID 22544753, 33378666]; UTRN (BioGRID) [PMID 35973513]; VARS1 (BioGRID) [PMID 35973513]; VIRMA (BioGRID) [PMID 29507755]; WASHC2A (BioGRID) [PMID 35973513]; WASHC2C (BioGRID) [PMID 35973513]; WASHC5 (BioGRID) [PMID 35973513]; WDR5 (IntAct/BioGRID) [PMID 27705803, 33472061]; WDR5B (BioGRID) [PMID 33961781]; WDR75 (BioGRID) [PMID 35973513]; WIZ (IntAct/BioGRID) [PMID 17461779, 35973513].
RICTOR interacts with WRAP53 (BioGRID) [PMID 33961781]; XPO1 (BioGRID) [PMID 26673895]; XRCC6 (BioGRID) [PMID 35973513]; YWHAB (IntAct/BioGRID) [PMID 17461779, 24255178, 28514442, 33961781, 35271311, 36931259]; YWHAE (IntAct/BioGRID) [PMID 17461779, 19935711, 35271311, 36931259]; YWHAG (IntAct/BioGRID) [PMID 28514442, 33961781, 35271311, 36931259]; YWHAH (IntAct/BioGRID) [PMID 28514442, 33961781, 35271311, 36931259]; YWHAQ (IntAct/BioGRID) [PMID 28514442, 33961781, 36931259]; YWHAZ (IntAct/BioGRID) [PMID 19720745, 28514442, 33961781, 35271311, 36931259]; ZC3H11A (BioGRID) [PMID 35973513]; ZC3H14 (BioGRID) [PMID 35973513]; ZC3HAV1L (BioGRID) [PMID 35973513]; ZNF24 (IntAct) [PMID 17461779]; ZNF250 (BioGRID) [PMID 35973513]; ZNF30 (BioGRID) [PMID 35973513]; ZNF354C (BioGRID) [PMID 35973513]; ZNF473 (BioGRID) [PMID 35973513]; ZPR1 (BioGRID) [PMID 35973513]; ZRANB1 (BioGRID) [PMID 35944360]; ZUP1 (BioGRID) [PMID 29576527].
RICTOR is in a complex with MAPKAP1 (IntAct/CORUM) [PMID 14681455, 15268862, 17043309, 17461779, 19143635, 22500797 and 2 more]; MLST8 (IntAct/CORUM) [PMID 14681455, 15268862, 15467718, 15718470, 17043309, 17461779 and 4 more]; MTOR (IntAct/CORUM) [PMID 14681455, 15268862, 15467718, 15718470, 17043309, 17461779 and 4 more]; PRR5 (IntAct) [PMID 14681455, 15268862, 17461779, 22500797, 29424687, 29567957].